PD049637
Homo sapiens, Probes & Drugs

Targets (5):
- ALDH1A1 (aldehyde dehydrogenase 1 family member A1): biochemical pActivity 4.4
- CYP3A4 (cytochrome P450 family 3 subfamily A member 4): biochemical pActivity 4.5
- LEF: biochemical pActivity 4.9
- RORC (RAR related orphan receptor C): biochemical pActivity 4.58
- TSHR (thyroid stimulating hormone receptor): biochemical pActivity 5.3
